Glutathione-dependent PGD synthase (HPGDS)
Therapeutic Target Database, successful target

Gene: HPGDS
Synonyms: HPGDS; Glutathione-S-transferase; GST class-alpha
Class: Intramolecular oxidoreductases
EC number: EC 5.3.99.2
Function: Bifunctional enzyme which catalyzes both the conversion of PGH2 to PGD2, a prostaglandin involved in smooth muscle contraction/relaxation and a potent inhibitor of platelet aggregation, and the conjugation of glutathione with a widerange of aryl halides and organic isothiocyanates. Also exhibits low glutathione-peroxidase activity towards cumene hydroperoxide.

Drugs by highest clinical status
Approved: Praziquantel (inhibitor)
Phase 2: HF-0220 (stimulator)
Investigative: Cibacron blue (inhibitor); S-hexylglutathione (inhibitor); Protoporphyrin IX (inhibitor); HQL-79 (inhibitor); Formic Acid (inhibitor)
